# mediator complex binding

Organism: Macaca mulatta
Source: Gene Ontology annotations
Aspect: molecular function
Evidence codes: IEA electronic annotation

Binding to a mediator complex. The mediator complex is a protein complex that interacts with the carboxy-terminal domain of the largest subunit of RNA polymerase II and plays an active role in transducing the signal from a transcription factor to the transcriptional machinery. The Saccharomyces complex contains several identifiable subcomplexes: a head domain comprising Srb2, -4, and -5, Med6, -8, and -11, and Rox3 proteins; a middle domain comprising Med1, -4, and -7, Nut1 and -2, Cse2, Rgr1, Soh1, and Srb7 proteins; a tail consisting of Gal11p, Med2p, Pgd1p, and Sin4p; and a regulatory subcomplex comprising Ssn2, -3, and -8, and Srb8 proteins. Metazoan mediator complexes have similar modular structures and include homologs of yeast Srb and Med proteins.

Genes annotated directly: enables, IEA (4):
GLI3, NIPBL, SMC1A, SMC3

Identifier: GO:0036033
Parent terms: is a protein-containing complex binding
